Organism: Homo sapiens
Source: Harmonizome dataset CTD Gene-Disease Associations
Set type: disease
Association: gene-disease associations by manual literature curation
Measurement: association by literature curation

Genes (52):
TSEN34 TSEN2 TSEN54 MEGF10 SLC22A2 CASP3 FAS KCNH2 PRL ABCB1 BCL2 DRD2 RELA MAPK8 CYP3A4 EGR1 SLC17A6 MPO TNF NR3C1 DRD1 CAMK2A CDK5 GAD1 MAPK14
BDNF TP53 IFNG BAX CASP8 GSK3B FOS RGS2 CXCL8 REL PPP3CA VCAM1 DUSP1 ABCG2 FOSL2 HTR2C NOS2 GSK3A CYP2C9 INS CALM2 IL6 INHA HIGD1A GRIN2A
CAMK4 GRIA2

Gene list: Deglutition Disorders
Link: http://ctdbase.org/detail.go?type=disease&acc=MESH:D003680
